Set: H3K9me3_brain_mm9_1
Species: Mus musculus (genes given as human orthologs)
Database: Harmonizome dataset ENCODE Histone Modification Site Profiles
Set type: histone modification site profile
Association: gene-histone modification site profile associations by modification of histone near gene in cell line
Measurement: histone DNA-binding by ChIP-seq

Genes (401):
ACMSD ADAMTS5 ADCY5 AIRN AJUBA APIP APOLD1 AQP3 ARRDC5 ARTN ASB18 ATP8B1 ATP9A ATXN2L BCKDHB BMI1 BOLL BSX C14orf39 CALB1 CAND2 CAPG CASTOR1 CBX7 CCDC14
CCDC68 CD2AP CDKN1C CEACAM5 CELSR2 CFAP107 CGNL1 CHRNA5 CHUK CLIC6 CMKLR1 COL5A1 COL8A2 CRLF2 CRTAP CSRNP1 CUL3 CYP21A2 CYP2C8 CYP3A5 DACH1 DAO DAPK3 DAZL DDX4
DDX43 DEFB129 DHX33 DLX5 DMC1 DMRTA1 DNAAF6 DNAH8 DNAJB3P DPPA5 DPYSL4 EFCAB6 EIF5A2 ELF2 ELOVL2 EML2 ERAS ERFE ERICH6B ERP44 F2RL1 FAM110C FAM193B FAS FAT1
FBXL8 FBXO46 FBXO47 FIGNL2 FKBP6 FOSL1 FOXA2 FOXC2 FOXD2 FOXD4 FOXE1 GABRA3 GABRQ GABRR1 GAREM2 GCNT4 GINS1 GNAS GNAS-AS1 GP1BB GPC2 GPR50 GRHL2 GRM1 GRM4
GUCY2F HAND2 HAPLN2 HDHD3 HENMT1 HES2 HLA-A HOXA11 HOXA11-AS HOXA13 HOXA9 HOXB3 HOXC4 HSF5 HSPA9 HSPB1 HTATIP2 IL17RA IL17RD IL3RA IMPACT INTS1 INVS IQSEC2 IRX1
ITGA7 ITPRIPL2 JAM2 JAZF1 KBTBD7 KCNA7 KCNK15 KCNQ1OT1 KIF5A KIRREL2 KLF14 KLRC1 LEMD2 LGR5 LHFPL3 LHX4 LIN7C LMO1 LMX1B LOC100506944 LPAR3 LPP LRG1 LRRC66 LTBP2
MAML2 MAP10 MAP3K21 MAP7 MARCHF7 MCTS2 MEG3 MEI1 MEIOC MEPCE METTL2A MIR1199 MIR127 MIR30A MIR330 MIR335 MIR375 MIR432 MIR433 MIR708 MKRN2 MLH3 MNX1 MORC2 MORC3
MOV10L1 MRGPRX2 MROH2A MROH5 MRPS2 MTUS2 MYO5B MYRIP NAP1L5 NAXD NCK2 NELL1 NHLRC1 NLGN2 NLRP5 NNAT NODAL NPAS2 NUP62CL NXF2 OASL OR1J1 OR2A5 OR7C2 ORC3
PABPC1 PAPPA PARP12 PARS2 PAX5 PCDHA1 PCDHA10 PCDHA11 PCDHA12 PCDHA2 PCDHA3 PCDHA4 PCDHA5 PCDHA6 PCDHA7 PCDHA8 PCDHA9 PCDHB1 PCDHB10 PCDHB11 PCDHB15 PCDHB17P PCDHB18P PCDHB19P PCDHB2
PCDHB3 PCDHB4 PCDHB8 PCDHGA1 PCDHGA10 PCDHGA11 PCDHGA12 PCDHGA2 PCDHGA3 PCDHGA4 PCDHGA5 PCDHGA6 PCDHGA7 PCDHGA8 PCDHGA9 PCDHGB1 PCDHGB2 PCDHGB3 PCDHGB4 PCDHGB5 PCDHGB6 PCDHGB7 PDE8A PDGFA PDHA2
PDHX PEG10 PEG3 PELO PGCKA1 PLAGL1 PLCE1 PLCG2 PLEKHA2 PNPLA1 PODXL2 POPDC3 POU3F2 PPA2 PPARG PPP1R36 PPP4R2 PPP4R4 PRAMEF8 PRDM13 PRIM1 PRKCA PRPF39 PRPH2 PRR23A
PRR5 PTPRT RAD21L1 RADIL RAPGEFL1 RARS2 RASSF10 RBM11 RBM28 RBM46 RBMXL2 RBPMS2 RGL3 RGMB RIBC2 RNA45S5 RNF113A RPL10L RPRML RPS4Y2 RRP1 RTL6 RTN1 SCIN SDR16C6P
SEC31B SELENOI SELENON SFI1 SFMBT2 SGCE SGCZ SH3BGRL2 SIRT5 SIX2 SLAIN2 SLC12A4 SLC25A2 SLC25A31 SLC30A2 SLC38A4 SLC5A5 SLC6A11 SLC9A8 SMC1B SMPDL3A SMYD3 SNORA26 SNORD23 SNORD37
SNRK SNTA1 SNURF SNX15 SOWAHA SOWAHB SOX17 SOX21 SOX30 SOX4 SP110 SPMIP3 SSTR2 ST3GAL6 STAG3 SYCE1 SYPL2 SYT2 SYTL1 TAF7 TAF7L TASOR TBX15 TBX20 TCFL5
TDRD5 TIMELESS TIMP2 TIMP3 TLX3 TMCO5A TMEM185B TMEM200B TMEM267 TP53RK TRADD TRANK1 TRIM24 TRIM52 TRIM54 TRPC1 TRPM8 TSC22D3 TSNAX TUBA1C TUBA3E TUG1 TWIST1 TWSG1 UBE2D4
UBE3C UBQLNL UGT1A1 USP29 VAMP5 VGF VGLL2 VSX1 WHRN XKR4 XKR6 ZBTB33 ZBTB40 ZBTB7A ZCWPW1 ZFP2 ZFP42 ZIC4 ZNF274 ZNF286A ZNF423 ZNF445 ZNF513 ZNF518A ZNF667
ZRSR2P1
